Organism: Homo sapiens
Source: GenCC gene-disease validity submissions

Genes (1):
- NDUFB8 (NADH:ubiquinone oxidoreductase subunit B8): moderate (autosomal recessive, Ambry Genetics); limited (unknown, Labcorp Genetics (formerly Invitae)) PMID:1914514 PMID:27290639; strong (autosomal recessive, G2P) PMID:29429571; strong (autosomal recessive, PanelApp Australia) PMID:29429571

Disease: mitochondrial complex I deficiency, nuclear type 32
Identifier: MONDO:0032635
